# MP_ABNORMAL_EMOTION_AFFECT_BEHAVIOR

Organism: Mus musculus
Source: MSigDB 2026.2.Mm, Mammalian Phenotype Ontology

altered response in tests for emotional related behaviors

Members (1595):
1700010I14Rik, 4930579F01Rik, Aaas, Abca2, Abca9, Abcd4, Abhd13, Abhd17b, Abhd17c, Abhd4, Abi3bp, Abl2, Ablim3, Acaa2, Acad8, Acadsb, Acat1, Acmsd, Acot3, Acox1, Acsm1, Actl6a, Actmap, Actr5, Acvr2a,
Adad2, Adamts2, Adamts7, Adarb2, Adcy2, Adcy3, Adcy7, Adcy8, Adcyap1, Adcyap1r1, Adgb, Adgrb1, Adgrb2, Adgrl3, Adh5, Adipor1, Adk, Adnp, Adnp2, Adora1, Adora2a, Adprm, Adra1b, Adra2c, Aff4,
Afm, Agbl4, Agtr2, Agtrap, Ajap1, Akap11, Akap5, Akr1c14, Akr1c19, Aldh2, Aldoa, Alg6, Alk, Als2, Amdhd2, Anapc7, Ank3, Ankle2, Ankrd65, Anks1, Ano2, Antkmt, Anxa11, Anxa13, Aopep,
Ap1s2, Ap3s2, Ap4e1, Ap5m1, Apba2, Apoe, App, Aqp1, Araf, Arap3, Arb2a, Arc, Areg, Arf4, Arg2, Arhgap11a, Arhgap32, Arhgap44, Arhgef10, Arhgef11, Arhgef16, Arhgef6, Arhgef9, Arid1b, Arid4b,
Arih1, Arl2bp, Armc2, Armcx1, Arsg, Art1, Arv1, Arvcf, Arx, Asah1, Asb7, Asf1a, Asic2, Aspa, Aspscr1, Asxl1, Atad2b, Atat1, Atf7, Atg2b, Atn1, Atp13a2, Atp13a3, Atp1a1, Atp1a2,
Atp1a3, Atp1b3, Atp2b1, Atp2b3, Atp5f1b, Atp6v0b, Atp6v1b1, Atp6v1b2, Atp6v1c1, Atp7b, Atp8b1, Atp9a, Atpaf1, Atxn1, Atxn3, Atxn7l1, Atxn7l2, AU040320, Auts2, Avpr1a, Avpr1b, B3galt2, B3gnt2, B4galt5, Babam1,
Bace1, Bach2, Baiap3, Barx1, Baz1a, Bbs1, Bbs2, Bbs4, Bcas1, Bccip, Bcl2l15, Bdnf, Bdp1, Begain, Bex3, Bltp1, Bltp2, Bmp10, Bmp3, Bmp4, Bmp6, Bmpr1b, Bnc2, Bnip1, Bnipl,
Bok, Bphl, Bpifa2, Bpifb4, Bpifc, Brap, Brinp1, Brms1l, Bscl2, Bzw2, C1ql3, C2cd2l, C3, C4b, C7, C8a, Cabp1, Cacna1b, Cacna1c, Cacna1e, Cacna1g, Cacna2d1, Cacna2d3, Cacnb4, Cacng8,
Cadps2, Calhm2, Calm1, Camk2a, Camk2b, Camk4, Camkmt, Camkv, Canx, Capn12, Capza2, Car1, Card11, Caskin1, Casp6, Casq1, Cav1, Cbarp, Cbr3, Ccdc124, Ccdc14, Ccdc141, Ccdc198, Ccdc28a, Ccdc88a,
Ccdc9b, Cckbr, Ccnt1, Ccr8, Cct3, Cd47, Cd5l, Cdc27, Cdh11, Cdh18, Cdh2, Cdh23, Cdip1, Cdk12, Cdk5r1, Cdk5rap3, Cdk8, Cdkal1, Cdkl1, Cdkl5, Cdyl2, Cecr2, Celf6, Cenpt, Cep85l,
Cep89, Cep95, Cer1, Cerkl, Cers1, Cers5, Cers6, Ces1c, Cfap418, Cfap57, Champ1, Chchd10, Chd6, Chd7, Chd8, Chdh, Chl1, Chmp2b, Chn1, Chp2, Chrd, Chrna4, Chrna7, Chrnb2, Chst1,
Chst10, Chst14, Chst3, Chst8, Cib3, Cited4, Ciz1, Ckb, Ckmt1, Clcn1, Clcn3, Clcn6, Cldn12, Clic5, Clock, Clptm1, Clptm1l, Clu, Clvs1, Cmya5, Cnih1, Cnih2, Cnksr2, Cnot3, Cnot7,
Cnp, Cnr1, Cnrip1, Cntnap2, Coa8, Col17a1, Col26a1, Col6a5, Colec10, Comt, Cops7a, Cox4i1, Cox7a2l, Cpe, Cpeb3, Cplx2, Cpne1, Cpne5, Crebbp, Crebrf, Crem, Crhbp, Crhr1, Crhr2, Crip3,
Crlf2, Crmp1, Crocc, Crtc1, Crx, Cry1, Crybg1, Csf1r, Csf2rb, Csgalnact1, Csk, Csmd1, Csmd3, Csnk1g1, Csnk2a2, Cstdc2, Cth, Ctns, Ctsa, Ctsm, Cttn, Cttnbp2, Cttnbp2nl, Cul3, Cx3cl1,
Cxxc4, Cyb561, Cyb5d2, Cyfip1, Cyfip2, Cyp19a1, Cyp21a1, Cyp27b1, Cyp4b1, Cyp7a1, Cyrib, Cystm1, D130043K22Rik, D16Ertd472e, D5Ertd579e, D630045J12Rik, Dagla, Dalrd3, Dao, Dapk3, Dapl1, Dbn1, Dcaf10, Dcaf11, Dcaf12,
Dcaf5, Dcaf8, Dcdc2a, Dclk3, Dctn1, Ddc, Ddr1, Ddx24, Defb1, Dennd1a, Dennd5b, Depdc1a, Dgcr8, Dgkb, Dgkh, Dgkq, Dguok, Dhdds, Dhrs4, Dhrs7b, Dhx16, Dipk2b, Disc1, Discn, Dixdc1,
Dlat, Dlg4, Dlgap1, Dlgap2, Dlgap3, Dlgap4, Dlk2, Dlx3, Dnajb2, Dnajb3, Dnajc12, Dnajc30, Dnajc5b, Dnal4, Dnmt1, Dnmt3a, Dntt, Dock4, Dolk, Dpp9, Drd1, Drd2, Drd3, Drd4, Drg2,
Dsc3, Dscaml1, Dsg1c, Dst, Dtnbp1, Dtx1, Duox2, Dusp1, Dusp16, Dync1li1, Dynll2, Dyrk1a, Dytn, Ebna1bp2, Ecpas, Eef1d, Eef2k, Efna3, Efna5, Efr3b, Eftud2, Egr1, Ehmt1, Eif2a, Eif4a2,
Eif4g1, Elapor1, Elfn1, Elfn2, Elmod1, Elmod2, Elof1, Elovl4, Elovl5, Elovl6, Emc10, Emc7, En2, Enpp1, Ensa, Entpd1, Epb41l1, Epc1, Epc2, Epdr1, Epha3, Ephb1, Ephb2, Epm2aip1, Erc2,
Ercc2, Espn, Esr1, Esr2, Evi5l, Exoc1, Exph5, Eya3, F2, Fa2h, Faah, Fabp7, Fads1, Faf1, Fam120a, Fam135a, Fam161a, Fam168a, Fam171a2, Fam32a, Fam3b, Fam3d, Fam53c, Fancm, Fbn2,
Fbxo28, Fbxo5, Fbxo9, Fcgr3, Fcho1, Fcsk, Fer, Fev, Fgd3, Fgd5, Fgf10, Fgf12, Fgf13, Fgf23, Fgfbp3, Fgfr2, Fhip1b, Fhod3, Fkbp5, Flcn, Fmr1, Fnbp1, Fndc3a, Fndc9, Fnip1,
Focad, Folh1, Fos, Fosb, Foxd4, Foxe3, Foxg1, Foxo1, Foxp2, Foxred2, Fpr3, Frmd3, Frmd5, Frmd6, Frrs1l, Frzb, Fscn1, Fshr, Ftl1, Ftsj1, Fubp1, Fuca1, Fut4, Fxr2, Fyco1,
Fyn, Fzd1, Fzd3, Gabbr1, Gabbr2, Gabra1, Gabra2, Gabrb2, Gabrb3, Gabrd, Gabrg1, Gabrg2, Gad2, Gal3st1, Galr3, Garem2, Gars1, Gatad2b, Gatm, Gbx1, Gcnt4, Gdf5, Gdi1, Gigyf1, Gigyf2,
Gipr, Git1, Gjb6, Glo1, Glrb, Glyat, Gm15551, Gm2a, Gm5134, Gnal, Gnao1, Gnas, Gnb1, Gnb1l, Gnb2, Gnb4, Gng8, Gnpat, Gnrh1, Gpatch4, Gpr101, Gpr141b, Gpr153, Gpr156, Gpr158,
Gpr160, Gpr19, Gpr26, Gpr52, Gpr75, Gpr83, Gpr88, Gprasp2, Grhl2, Gria1, Gria2, Gria4, Grid2, Grik2, Grik3, Grin1, Grin2a, Grin2b, Grin3b, Grk3, Grm1, Grm2, Grm3, Grm7, Grm8,
Grn, Grp, Gsg1l, Gsk3a, Gsk3b, Gsta4, Gt(ROSA)26Sor, Gtf2i, Gtf2ird1, Gtpbp2, H1f0, Haao, Hcn1, Hcn2, Hcrtr1, Hcrtr2, Hdac1, Hdac4, Hdc, Hdgfl3, Hecw1, Hexb, Hfe, Hgs, Hgsnat,
Hhatl, Hif1an, Hipk2, Hirip3, Hivep2, Hjv, Hlcs, Hmga2, Hnf4g, Hnmt, Hnrnpc, Hnrnpd, Hnrnph2, Hoga1, Hormad2, Hoxc13, Hpdl, Hprt1, Hrh1, Hrh3, Hs3st3b1, Hsd17b14, Hsd17b3, Hsd17b4, Htr1a,
Htr1b, Htr2a, Htr2c, Htr4, Htr5a, Htt, Hydin, Id3, Ids, Idua, Ifit1bl2, Ifng, Ifngr1, Igf2bp1, Iglon5, Igsf9b, Ikzf4, Il17a, Il17ra, Il18rap, Il1r1, Il1rapl1, Il1rl2, Il21r, Il2ra,
Il33, Il6, Il9r, Ilkap, Ino80, Ins2, Insig1, Ints3, Ipo7, Ipo8, Iqgap1, Iqsec2, Iqsec3, Irag1, Irgm2, Irx1, Isca1, Itch, Itgb6, Itpr3, Itsn1, Itsn2, Jak3, Jakmip1, Jakmip2,
Jkamp, Jup, Kalrn, Kbtbd11, Kbtbd7, Kcna6, Kcnb1, Kcnb2, Kcnc2, Kcnd3, Kcne1, Kcnf1, Kcnh1, Kcnh5, Kcnip3, Kcnj10, Kcnj11, Kcnj15, Kcnj3, Kcnj6, Kcnn4, Kcnq2, Kcnq3, Kcnt1, Kdm3a,
Kdm3b, Kdm5c, Keg1, Kif13a, Kif1b, Kif3b, Kif4, Kifc1, Kirrel3, Klhl17, Kmo, Kmt2d, Kng2, Kptn, Krt8, Krt86, Krtap9-3, Krtcap2, Ky, Kynu, L1cam, L2hgdh, Lama1, Lama2, Lamp5,
Lamtor4, Lbr, Lcn2, Lcorl, Lemd3, Lep, Lepr, Leprotl1, Letmd1, Lgals1, Lgals3, Lgi4, Lhpp, Lifr, Lima1, Lin28b, Lmo1, Lmtk3, Lnpep, Lpar5, Lpar6, Lpgat1, Lrfn2, Lrfn5, Lrit3,
Lrp5, Lrp6, Lrrc15, Lrrc17, Lrrc4b, Lrrc7, Lrrn1, Lrrtm1, Lrtm2, Lsamp, Ltbp3, Lypd1, Lzts1, M6pr, Macrod2, Maf, Mag, Maged1, Man2b1, Maoa, Map1b, Map2, Map6, Mapk11, Mapk8ip2,
Mapt, Marchf6, Mas1, Maz, Mbd5, Mboat2, Mc2r, Mc5r, Mchr1, Mdh1, Mdk, Mecp2, Med18, Med25, Med4, Men1, Metap1, Mettl14, Mettl23, Mettl3, Mettl5, Mex3b, Mfng, Mgat1, Mgrn1,
Mgst2, Mid1, Miga2, Milr1, Minar2, Mir203, Mir501, Mir592, Mkks, Mllt6, Mmaa, Mmp16, Mmp24, Mmp9, Mon1a, Morc1, Morc3, Mov10, Mplkip, Mpst, Mras, Mrgprb2, Mrps12, Mrps5, Msantd2,
Msi2, Mstn, Msx1, mt-Atp8, mt-Nd6, Mta3, Mtif3, Mto1, Mvk, Mybpc3, Myg1, Myh1, Mylip, Myo10, Myo3a, Myo6, Myo7a, Mysm1, Myt1l, Nab2, Nacc1, Nae1, Naglu, Napb, Nars2,
Nat8l, Nav1, Nav2, Ncald, Ncam2, Ncbp2, Ncf1, Ncoa2, Ncoa7, Ncor1, Ncs1, Ndst3, Ndufaf5, Ndufs4, Ndufv3, Nectin4, Nedd4, Nedd4l, Negr1, Neil2, Nemp2, Nenf, Neurod2, Nexmif, Nfix,
Ngfr, Nhlrc1, Nhlrc3, Nhs, Nin, Nipal3, Nisch, Nkapd1, Nlgn1, Nlgn2, Nlgn3, Nlgn4l, Nlrp6, Nod2, Nol4, Nono, Nos1, Nos2, Nos3, Notch3, Notum, Npas3, Npas4, Npc1, Npepps,
Nphp1, Npr2, Nps, Nptn, Npy, Npy1r, Npy2r, Npy4r, Nr1d1, Nr1d2, Nr2e1, Nr2f1, Nr4a2, Nrap, Nrg3, Nrsn1, Nrxn2, Nrxn3, Nsd3, Nsf, Nsun5, Nt5dc1, Nt5e, Ntan1, Ntrk1,
Ntrk2, Nub1, Nucb1, Nufip1, Nup54, Nwd2, Nxn, Obp2b, Ofcc1, Olfm2, Opa1, Opalin, Ophn1, Oprd1, Oprl1, Oprm1, Or5ar1, Osbpl8, Otc, Otogl, Otub1, Oxt, Oxtr, P2rx2, P2rx5,
P2rx7, Pah, Pak2, Pald1, Pank2, Pank4, Panx1, Parp4, Parp8, Pawr, Paxx, Pbx3, Pcdh17, Pcdh18, Pcdh20, Pcdha2, Pcif1, Pcsk1, Pcsk1n, Pcsk9, Pdcd6ip, Pde10a, Pde1b, Pde4b, Pdlim4,
Pdlim5, Pdss2, Pdxdc1, Pdxp, Pdyn, Pdzd8, Pebp1, Penk, Per3, Pex19, Pex5l, Pfdn1, Pfn2, Pgam5, Pgap4, Phf20l1, Phf6, Phf8, Pianp, Pigk, Pip5k1c, Pitx3, Pkd2l2, Pkia, Pkn2,
Pla2g6, Plaat5, Plat, Plau, Plaur, Plcb4, Plcd4, Plin4, Plppr5, Plxna4, Poc5, Pogz, Pomc, Postn, Ppara, Ppargc1a, Ppfia3, Ppfia4, Ppie, Ppl, Ppp1r2, Ppp1r9b, Ppp2r5c, Ppp4r2, Ppt1,
Pqbp1, Pramel1, Prdm12, Prdm5, Prdm8, Prep, Prg4, Prkaa2, Prkab1, Prkag2, Prkcg, Prkcz, Prkn, Prkra, Prmt8, Prpf6, Prr15l, Prrt1, Prss12, Prss2, Prss55, Prss8, Psap, Psd3, Psmc6,
Pspc1, Pstpip2, Ptch1, Ptchd1, Pten, Ptger1, Ptgfrn, Ptgs2, Pth2r, Ptma, Ptms, Ptp4a3, Ptpra, Ptprf, Ptprg, Ptprt, Pudp, Pus1, Pxdn, Qki, Qrfp, Rab10, Rab11fip3, Rab11fip4, Rab39b,
Rab3gap1, Rab3ip, Rab6b, Radil, Rag1, Rai1, Ralbp1, Ralgapa1, Rap1gap2, Rap2b, Rapgef2, Rasa3, Rasd2, Rasgef1b, Rassf10, Rbfox3, Recql4, Relch, Rer1, Retreg1, Retreg2, Rfxank, Rgp1, Rgs14, Rgs2,
Rgs4, Rgs7, Rhobtb2, Rhoq, Ric8a, Rimklb, Rimoc1, Rims3, Rln3, Rnf10, Rnf103, Rnf115, Rnf13, Rnf135, Rnf148, Rnf180, Rnf187, Rnf20, Rnf223, Rnf44, Robo1, Rogdi, Rorb, Rpe, Rps20,
Rps23rg1, Rrp8, Rsad2, Rsbn1l, Rsph9, Rtl3, Rtl4, Rtl5, Rtn4r, Rtraf, Rufy4, Rundc3a, Rxfp3, Rybp, Ryr3, S100a1, S100a10, Sacm1l, Samd11, Sart1, Satb1, Sbf1, Sbspon, Scamp5, Scg5,
Scn1a, Scn2a, Scn8a, Scube3, Scyl1, Sdha, Secisbp2l, Sema3f, Septin14, Septin2, Septin5, Serac1, Serpina6, Serpini1, Sertad3, Sesn1, Setd1a, Setd2, Setd3, Sez6l, Sf3b3, Sfmbt2, Sfxn1, Sgce, Sgsh,
Sgsm3, Sh3gl2, Sh3kbp1, Sh3rf1, Sh3rf2, Shank1, Shank2, Shank3, Shisa4, Shisa7, Shisal1, Sigmar1, Sipa1l1, Sirpa, Sirt4, Skap2, Skic3, Slc10a4, Slc10a5, Slc12a5, Slc12a6, Slc17a5, Slc17a7, Slc17a8, Slc18a2,
Slc1a1, Slc1a4, Slc22a3, Slc24a3, Slc25a1, Slc25a12, Slc25a15, Slc25a18, Slc25a44, Slc26a10, Slc2a1, Slc2a13, Slc2a3, Slc2a5, Slc36a2, Slc44a3, Slc46a3, Slc4a10, Slc4a1ap, Slc5a5, Slc6a1, Slc6a2, Slc6a3, Slc6a4, Slc6a6,
Slc6a7, Slc8b1, Slc9a1, Slc9a5, Slc9a9, Slitrk1, Slitrk2, Slitrk4, Slitrk5, Smc3, Smg9, Smim20, Smpd1, Snap25, Snap91, Snhg14, Snx14, Snx15, Snx6, Socs7, Son, Sorbs2, Sox14, Sox18, Sox2,
Sox21, Sox4, Sp4, Spag11a, Spart, Spg11, Spn, Spock3, Sppl3, Spred1, Spred3, Sptb, Srbd1, Src, Srgap3, Srp14, Srp72, Srpx2, Srr, Sstr2, Ssu72, St3gal4, St3gal5, St8sia2, Stard10,
Stim1, Ston2, Strbp, Strc, Strn3, Strn4, Stt3b, Stub1, Stx16, Stx1a, Stx6, Stxbp1, Stxbp5, Stxbp5l, Sugp1, Sulf2, Sun2, Supt16, Susd4, Sv2c, Svbp, Swsap1, Syce1, Syk, Syn1,
Syn2, Syn3, Syncrip, Syngap1, Synpo, Sypl1, Syt9, Taar8b, Tac1, Tacr1, Tacr3, Tafa1, Tafa2, Tafa3, Tafa5, Tanc2, Taok1, Tardbp, Tbc1d30, Tbc1d7, Tbck, Tbr1, Tbx1, Tbx22, Tcf20,
Tcf25, Tcf4, Tdo2, Tdp1, Tenm1, Tenm4, Tent4a, Tent5a, Tex36, Tg, Tgds, Thnsl2, Thoc2, Thoc6, Thop1, Thra, Thsd4, Tiam1, Timm13, Timm44, Timp4, Tiprl, Tlr13, Tlr3, Tm2d3,
Tm4sf20, Tmc4, Tmed6, Tmem107, Tmem14a, Tmem151b, Tmem163, Tmem176a, Tmem184b, Tmem201, Tmem216, Tmem225, Tmem237, Tmem240, Tmem35a, Tmem43, Tmem59, Tmem60, Tmem67, Tmem74, Tmie, Tmod2, Tmprss6, Tmsb4x, Tnc,
Tnf, Tnip1, Tnnc1, Tnrc6b, Tom1l2, Tomt, Tor1a, Tor3a, Tox2, Tox3, Tpgs1, Tpgs2, Tph2, Tpp1, Tppp, Trak2, Tram1, Trank1, Trappc2l, Trappc9, Trarg1, Trex1, Trf, Trh, Trhr,
Trhr2, Trib2, Trim33, Trim46, Trim47, Trim61, Trim66, Trim67, Trip13, Trmt1l, Trmt44, Trp53inp2, Trp73, Trpa1, Trpc1, Trpc2, Trpc4, Trpc4ap, Trpc5, Trpm2, Trpv1, Try10, Tsc1, Tsc2, Tsn,
Tspan13, Tspan7, Tspyl1, Tspyl4, Ttbk1, Ttc12, Tti2, Ttl, Ttll13, Ttll4, Ttll7, Tuba1a, Tube1, Tubg1, Tusc2, Txlna, Txndc11, Tyw1, Ubac2, Ube3a, Ube3c, Ubn2, Ubqln2, Ubqln4, Ubr1,
Uchl1, Ucn, Ulk2, Unc45a, Unc80, Upf3b, Uqcrc1, Urb1, Uroc1, Usp29, Usp31, Usp38, Usp46, Usp54, Uvrag, Vac14, Vamp2, Vamp4, Vapb, Vcan, Vcp, Vdr, Vgf, Vim, Vldlr,
Vmn2r53, Vmn2r65, Vps13b, Vps13c, Vps37a, Vrk1, Vrk2, Vrk3, Vti1a, Wars1, Wasf1, Washc4, Wdhd1, Wdr45, Wdr64, Wee2, Wfs1, Wrn, Wscd2, Wwox, Xkr4, Xpo4, Xrcc5, Xylt1, Ykt6,
Ywhaz, Zbed4, Zbtb12, Zbtb16, Zbtb20, Zbtb32, Zbtb43, Zbtb5, Zc2hc1a, Zc3h7a, Zdhhc7, Zdhhc8, Zdhhc9, Zeb1, Zfhx2, Zfhx4, Zfp142, Zfp212, Zfp219, Zfp280c, Zfp281, Zfp282, Zfp39, Zfp42, Zfp451,
Zfp462, Zfp503, Zfp512, Zfp521, Zfp60, Zfp710, Zfp715, Zfp804a, Zfyve19, Zfyve27, Zgrf1, Zhx3, Zic2, Zmiz2, Zmym2, Zng1, Zpld1, Zswim6, Zyg11b, Zzef1

Exact source: MP:0002572
